Organism: Mus musculus
Source: Gene Ontology annotations
Aspect: molecular function
Evidence codes: IEA electronic annotation

Genes annotated directly (2):
- Cad (carbamoyl-phosphate synthetase 2, aspartate transcarbamylase, and dihydroorotase): enables, IEA
- Otc (ornithine transcarbamylase): enables, IEA

GO term: carboxyl- or carbamoyltransferase activity
Catalysis of the transfer of a carboxyl- or carbamoyl group from one compound (donor) to another (acceptor).
Identifier: GO:0016743
Synonyms: carboxyl- and carbamoyltransferase activity
Parent terms: is a transferase activity, transferring one-carbon groups
Child terms with annotated genes: aspartate carbamoyltransferase activity (1); ornithine carbamoyltransferase activity (1)
